SCF(Skp2)-mediated degradation of p27/p21
Homo sapiens, Harmonizome dataset Reactome Pathways 2014

Link: http://www.reactome.org/PathwayBrowser/#/R-HSA-187577
Set type: pathway

Genes (56):
CCNA1, CCNA2, CCNE1, CCNE2, CDK2, CDKN1A, CDKN1B, CKS1B, CUL1, PSMA1, PSMA2, PSMA3, PSMA4, PSMA5, PSMA6, PSMA7, PSMB1, PSMB10, PSMB2, PSMB3, PSMB4, PSMB5, PSMB6, PSMB7, PSMB8,
PSMB9, PSMC1, PSMC2, PSMC3, PSMC4, PSMC5, PSMC6, PSMD1, PSMD10, PSMD11, PSMD12, PSMD13, PSMD14, PSMD2, PSMD3, PSMD4, PSMD5, PSMD6, PSMD7, PSMD8, PSMD9, PSME1, PSME2, PSME3, PSMF1,
RPS27A, SKP1, SKP2, UBA52, UBB, UBC
